Organism: Bos taurus
Source: Gene Ontology annotations
Aspect: molecular function
Evidence codes: IEA electronic annotation

Genes annotated directly (1):
- UGCG: enables, IEA

GO term: ceramide glucosyltransferase activity
Catalysis of the reaction: an N-acylsphing-4-enine + UDP-alpha-D-glucose = a beta-D-glucosyl-(1<->1')-N-acylsphing-4-enine + H+ + UDP.
Identifier: GO:0008120
Parent terms: is a UDP-glucosyltransferase activity
